KCNMA1 (Homo sapiens): relations recorded in MSigDB transcription factor motif sets

KCNMA1 has its expression controlled by BPTF; CEBPA; LHX3; MAZ; NHLH1; POU6F1; REPIN1; RUNX2; SP1; TCF3; TFAP4; VSX1; YY1; ZHX2.